Organism: Homo sapiens
Source: LncTarD

Positively regulated targets (4):
- COXFA4 (cytochrome c oxidase associated subunit FA4): Colorectal cancer, ceRNA(miR-147b), cell proliferation(+);cell cycle(+);cell invasion(+);apoptosis process(-); PMID 30348529
- MAFG (MAF bZIP transcription factor G): Lung adenocarcinoma, ceRNA(miR-744-5p), cell proliferation(+);apoptosis process(-); PMID 31211984
- MMP15 (matrix metallopeptidase 15): Breast cancer, ceRNA(miR-339-5p), cell invasion(+); PMID 31002134
- MYB (MYB proto-oncogene, transcription factor): Breast cancer, ceRNA(miR-150-5p), cell proliferation(+);cell migration(+);epithelial to mesenchymal transition(+);prognosis; PMID 33367930

Negatively regulated targets (1):
- miR-339-5p: Breast cancer, interact with protein, cell invasion(+); PMID 31002134

Regulator (lncRNA or gene): MAFG-DT (MYC inducible lncRNA inactivating p53)
